Transcription factor: SMARCC1 (SWI/SNF related BAF chromatin remodeling complex subunit C1) (part 1 of 5)
Species: Homo sapiens
Database: TFLink, small- and large-scale evidence

Targets (15686):
A1BG, A1CF, A2M, A2ML1, A3GALT2, A4GALT, AAAS, AACS, AADAC, AADAT, AAGAB, AAK1, AAMDC, AAMP, AANAT, AAR2, AARD, AARS1, AARS2, AARSD1, AASDH, AASDHPPT, AASS, AATF, ABAT,
ABCA1, ABCA10, ABCA12, ABCA13, ABCA2, ABCA3, ABCA4, ABCA5, ABCA6, ABCA7, ABCA8, ABCA9, ABCB1, ABCB10, ABCB6, ABCB7, ABCB8, ABCB9, ABCC1, ABCC10, ABCC11, ABCC12, ABCC2, ABCC3, ABCC4,
ABCC5, ABCC6, ABCC8, ABCC9, ABCD1, ABCD2, ABCD3, ABCD4, ABCE1, ABCF1, ABCF2, ABCF3, ABCG1, ABCG2, ABCG4, ABCG8, ABHD1, ABHD10, ABHD11, ABHD12, ABHD12B, ABHD13, ABHD14A, ABHD14A-ACY1, ABHD14B,
ABHD15, ABHD16A, ABHD17A, ABHD17B, ABHD17C, ABHD18, ABHD2, ABHD3, ABHD4, ABHD5, ABHD6, ABHD8, ABI1, ABI2, ABI3, ABI3BP, ABITRAM, ABL1, ABL2, ABLIM1, ABLIM2, ABLIM3, ABR, ABRACL, ABRAXAS1,
ABRAXAS2, ABT1, ABTB1, ABTB2, ABTB3, ACAA1, ACAA2, ACACA, ACACB, ACAD10, ACAD11, ACAD8, ACAD9, ACADL, ACADM, ACADS, ACADSB, ACADVL, ACAN, ACAP1, ACAP2, ACAP3, ACAT1, ACAT2, ACBD3,
ACBD4, ACBD5, ACBD6, ACBD7, ACCS, ACD, ACE, ACE2, ACER2, ACER3, ACHE, ACIN1, ACKR2, ACKR3, ACLY, ACO1, ACO2, ACOT1, ACOT11, ACOT13, ACOT2, ACOT7, ACOT8, ACOT9, ACOX1,
ACOX2, ACOX3, ACP1, ACP2, ACP3, ACP5, ACP6, ACP7, ACRBP, ACSF2, ACSF3, ACSL1, ACSL3, ACSL4, ACSL5, ACSL6, ACSM1, ACSM2A, ACSM3, ACSS1, ACSS2, ACSS3, ACTA2, ACTB, ACTBL2,
ACTG1, ACTL6A, ACTL6B, ACTL7A, ACTL8, ACTMAP, ACTN1, ACTN2, ACTN3, ACTN4, ACTR10, ACTR1A, ACTR1B, ACTR2, ACTR3, ACTR3B, ACTR3C, ACTR5, ACTR6, ACTR8, ACTRT3, ACVR1, ACVR1B, ACVR1C, ACVR2A,
ACVR2B, ACVRL1, ACY1, ACY3, ACYP1, ACYP2, ADA, ADA2, ADAM10, ADAM11, ADAM12, ADAM15, ADAM17, ADAM18, ADAM19, ADAM22, ADAM23, ADAM28, ADAM29, ADAM32, ADAM33, ADAM8, ADAM9, ADAMDEC1, ADAMTS1,
ADAMTS10, ADAMTS12, ADAMTS13, ADAMTS14, ADAMTS15, ADAMTS16, ADAMTS17, ADAMTS18, ADAMTS19, ADAMTS2, ADAMTS20, ADAMTS3, ADAMTS4, ADAMTS5, ADAMTS6, ADAMTS7, ADAMTS9, ADAMTSL1, ADAMTSL2, ADAMTSL3, ADAMTSL4, ADAMTSL5, ADAP1, ADAP2, ADAR,
ADARB1, ADARB2, ADAT1, ADAT2, ADAT3, ADCK1, ADCK2, ADCK5, ADCY1, ADCY3, ADCY4, ADCY5, ADCY6, ADCY7, ADCY9, ADCYAP1, ADCYAP1R1, ADD1, ADD2, ADD3, ADGB, ADGRA1, ADGRA2, ADGRA3, ADGRB1,
ADGRB2, ADGRB3, ADGRD1, ADGRE1, ADGRE2, ADGRE3, ADGRE5, ADGRF2P, ADGRF3, ADGRF4, ADGRF5, ADGRG1, ADGRG2, ADGRG3, ADGRG6, ADGRG7, ADGRL1, ADGRL2, ADGRL3, ADGRV1, ADH4, ADH5, ADH6, ADH7, ADHFE1,
ADI1, ADIPOR1, ADIPOR2, ADIRF, ADISSP, ADK, ADM, ADM2, ADM5, ADNP, ADNP2, ADO, ADORA1, ADORA2A, ADORA2B, ADORA3, ADPGK, ADPRHL1, ADPRM, ADPRS, ADRA1A, ADRA1B, ADRA1D, ADRA2A, ADRA2B,
ADRA2C, ADRB1, ADRB3, ADRM1, ADSL, ADSS1, ADSS2, ADTRP, AEBP1, AEBP2, AEN, AFAP1, AFAP1L1, AFAP1L2, AFDN, AFF1, AFF2, AFF3, AFF4, AFG1L, AFG2A, AFG2B, AFG3L2, AFMID, AFP,
AFTPH, AGA, AGAP1, AGAP2, AGAP3, AGBL2, AGBL3, AGBL4, AGBL5, AGER, AGFG1, AGFG2, AGGF1, AGK, AGL, AGMAT, AGMO, AGO1, AGO2, AGO3, AGO4, AGPAT1, AGPAT2, AGPAT3, AGPAT4,
AGPAT5, AGPS, AGR2, AGRN, AGT, AGTPBP1, AGTRAP, AGXT, AHCTF1, AHCY, AHCYL1, AHCYL2, AHDC1, AHI1, AHNAK, AHNAK2, AHR, AHRR, AHSA1, AHSA2P, AHSG, AICDA, AIDA, AIF1, AIF1L,
AIFM1, AIFM2, AIG1, AIMP1, AIMP2, AIP, AIPL1, AIRIM, AJAP1, AJM1, AJUBA, AK1, AK2, AK3, AK4, AK5, AK6, AK7, AK8, AK9, AKAIN1, AKAP1, AKAP10, AKAP11, AKAP12,
AKAP13, AKAP17A, AKAP19, AKAP3, AKAP5, AKAP6, AKAP7, AKAP8, AKAP8L, AKAP9, AKIP1, AKIRIN1, AKIRIN2, AKNA, AKNAD1, AKR1A1, AKR1B1, AKR1B10, AKR1B15, AKR1C1, AKR1C2, AKR1C3, AKR1C4, AKR1D1, AKR1E2,
AKR7A2, AKT1, AKT1S1, AKT2, AKT3, AKTIP, ALAD, ALAS1, ALB, ALCAM, ALDH16A1, ALDH18A1, ALDH1A1, ALDH1A2, ALDH1A3, ALDH1B1, ALDH1L1, ALDH1L2, ALDH2, ALDH3A1, ALDH3A2, ALDH3B1, ALDH4A1, ALDH5A1, ALDH6A1,
ALDH7A1, ALDH8A1, ALDH9A1, ALDOA, ALDOC, ALG1, ALG10, ALG10B, ALG11, ALG12, ALG13, ALG14, ALG1L1P, ALG1L2, ALG2, ALG3, ALG5, ALG6, ALG8, ALG9, ALK, ALKAL2, ALKBH1, ALKBH2, ALKBH3,
ALKBH4, ALKBH5, ALKBH6, ALKBH7, ALKBH8, ALLC, ALMS1, ALOX12, ALOX12B, ALOX15, ALOX5AP, ALOXE3, ALPI, ALPK1, ALPK2, ALPL, ALPP, ALS2, ALS2CL, ALX4, ALYREF, AMACR, AMBN, AMBRA1, AMD1,
AMDHD1, AMDHD2, AMER1, AMER3, AMFR, AMIGO1, AMIGO2, AMIGO3, AMMECR1, AMMECR1L, AMN, AMN1, AMOT, AMOTL1, AMOTL2, AMPD1, AMPD2, AMPD3, AMPH, AMT, AMZ1, AMZ2, ANAPC1, ANAPC10, ANAPC11,
ANAPC13, ANAPC15, ANAPC16, ANAPC2, ANAPC4, ANAPC5, ANAPC7, ANG, ANGEL1, ANGEL2, ANGPT1, ANGPT2, ANGPTL1, ANGPTL2, ANGPTL3, ANGPTL4, ANGPTL6, ANGPTL8, ANK1, ANK2, ANK3, ANKAR, ANKDD1A, ANKEF1, ANKFN1,
ANKFY1, ANKH, ANKHD1, ANKHD1-EIF4EBP3, ANKIB1, ANKLE1, ANKLE2, ANKMY1, ANKMY2, ANKRA2, ANKRD1, ANKRD10, ANKRD11, ANKRD12, ANKRD13A, ANKRD13B, ANKRD13C, ANKRD13C-DT, ANKRD13D, ANKRD16, ANKRD17, ANKRD18A, ANKRD18B, ANKRD2, ANKRD20A2P,
ANKRD20A3P, ANKRD20A4P, ANKRD22, ANKRD23, ANKRD24, ANKRD27, ANKRD28, ANKRD29, ANKRD31, ANKRD33, ANKRD33B, ANKRD34A, ANKRD34B, ANKRD35, ANKRD36, ANKRD36B, ANKRD36C, ANKRD37, ANKRD39, ANKRD40, ANKRD42, ANKRD44, ANKRD45, ANKRD46, ANKRD49,
ANKRD50, ANKRD52, ANKRD53, ANKRD54, ANKRD55, ANKRD6, ANKRD60, ANKRD63, ANKRD65, ANKRD7, ANKRD9, ANKS1A, ANKS1B, ANKS3, ANKS6, ANKUB1, ANKZF1, ANLN, ANO1, ANO10, ANO2, ANO3, ANO6, ANO7, ANO8,
ANO9, ANOS1, ANP32A, ANP32B, ANP32E, ANPEP, ANTKMT, ANTXR1, ANTXR2, ANTXRL, ANXA1, ANXA11, ANXA13, ANXA2, ANXA2R, ANXA3, ANXA4, ANXA5, ANXA6, ANXA7, ANXA8, ANXA8L1, ANXA9, AOAH, AOC1,
AOPEP, AOX1, AP1AR, AP1B1, AP1G1, AP1G2, AP1M1, AP1M2, AP1S1, AP1S2, AP1S3, AP2A1, AP2A2, AP2B1, AP2M1, AP2S1, AP3B1, AP3B2, AP3D1, AP3M1, AP3M2, AP3S1, AP3S2, AP4B1, AP4E1,
AP4M1, AP4S1, AP5B1, AP5M1, AP5S1, AP5Z1, APAF1, APBA1, APBA2, APBA3, APBB1, APBB1IP, APBB2, APBB3, APC, APC2, APCDD1, APEH, APEX1, APEX2, APH1A, APH1B, API5, APIP, APLF,
APLN, APLP1, APLP2, APMAP, APOA1, APOA2, APOA5, APOBEC3A, APOBEC3B, APOBEC3C, APOBEC3D, APOBEC3F, APOBEC3G, APOBR, APOC1, APOC2, APOC4, APOD, APOE, APOF, APOH, APOL1, APOL2, APOL3, APOL4,
APOL6, APOLD1, APOM, APOO, APOOL, APP, APPBP2, APPL1, APPL2, APRT, APTX, AQP1, AQP11, AQP3, AQP5, AQP6, AQP7, AQR, ARAF, ARAP1, ARAP2, ARAP3, ARB2A, ARC, ARCN1,
AREG, AREL1, ARF1, ARF3, ARF4, ARF5, ARF6, ARFGAP1, ARFGAP2, ARFGAP3, ARFGEF1, ARFGEF2, ARFGEF3, ARFIP1, ARFIP2, ARFRP1, ARG2, ARGLU1, ARHGAP1, ARHGAP10, ARHGAP11A, ARHGAP11B, ARHGAP12, ARHGAP15, ARHGAP17,
ARHGAP18, ARHGAP19, ARHGAP20, ARHGAP21, ARHGAP22, ARHGAP23, ARHGAP24, ARHGAP25, ARHGAP26, ARHGAP27, ARHGAP28, ARHGAP29, ARHGAP30, ARHGAP31, ARHGAP32, ARHGAP33, ARHGAP35, ARHGAP4, ARHGAP40, ARHGAP42, ARHGAP44, ARHGAP45, ARHGAP5, ARHGAP6, ARHGAP8,
ARHGAP9, ARHGDIA, ARHGDIB, ARHGDIG, ARHGEF1, ARHGEF10, ARHGEF10L, ARHGEF11, ARHGEF12, ARHGEF15, ARHGEF16, ARHGEF17, ARHGEF18, ARHGEF19, ARHGEF2, ARHGEF25, ARHGEF26, ARHGEF28, ARHGEF3, ARHGEF33, ARHGEF37, ARHGEF38, ARHGEF39, ARHGEF4, ARHGEF40,
ARHGEF6, ARHGEF7, ARHGEF9, ARID1A, ARID1B, ARID2, ARID3A, ARID3B, ARID3C, ARID4A, ARID4B, ARID5A, ARID5B, ARIH1, ARIH2, ARIH2OS, ARK2C, ARK2N, ARL1, ARL10, ARL11, ARL13B, ARL14, ARL14EP, ARL14EPL,
ARL15, ARL16, ARL17A, ARL2, ARL2-SNX15, ARL2BP, ARL3, ARL4A, ARL4C, ARL4D, ARL5A, ARL5B, ARL5C, ARL6, ARL6IP1, ARL6IP4, ARL6IP5, ARL6IP6, ARL8A, ARL8B, ARLN, ARMC1, ARMC10, ARMC12, ARMC2,
ARMC5, ARMC6, ARMC7, ARMC8, ARMC9, ARMCX3, ARMCX4, ARMCX5, ARMCX6, ARMH1, ARMH2, ARMH3, ARMH4, ARNT, ARNT2, ARPC1A, ARPC1B, ARPC2, ARPC3, ARPC4, ARPC4-TTLL3, ARPC5, ARPC5L, ARPIN, ARPIN-AP3S2,
ARPP19, ARPP21, ARRB1, ARRB2, ARRDC1, ARRDC2, ARRDC3, ARRDC4, ARSA, ARSB, ARSD, ARSG, ARSI, ARSJ, ARSK, ARSL, ART3, ART5, ARTN, ARV1, ARVCF, ARX, ASAH1, ASAH2, ASAH2B,
ASAP1, ASAP2, ASAP3, ASB1, ASB13, ASB14, ASB2, ASB3, ASB4, ASB5, ASB6, ASB7, ASB8, ASB9, ASCC1, ASCC2, ASCC3, ASCL1, ASCL3, ASDURF, ASF1A, ASF1B, ASGR1, ASGR2, ASH1L,
ASH2L, ASIC1, ASIC2, ASIC3, ASIC5, ASIP, ASL, ASMTL, ASNS, ASNSD1, ASPA, ASPDH, ASPH, ASPHD1, ASPHD2, ASPM, ASPN, ASPNAT, ASPSCR1, ASRGL1, ASS1, ASTE1, ASTL, ASTN2, ASXL1,
ASXL2, ASXL3, ATAD1, ATAD2, ATAD2B, ATAD3A, ATAD3B, ATAD5, ATAT1, ATE1, ATF1, ATF2, ATF3, ATF4, ATF5, ATF6, ATF6B, ATF7, ATF7-NPFF, ATF7IP, ATF7IP2, ATG10, ATG101, ATG12, ATG13,
ATG14, ATG16L1, ATG16L2, ATG2A, ATG2B, ATG3, ATG4A, ATG4B, ATG4C, ATG4D, ATG5, ATG7, ATG9A, ATG9B, ATIC, ATL1, ATL2, ATL3, ATM, ATMIN, ATN1, ATOH1, ATOH8, ATOSA, ATOSB,
ATOX1, ATP10A, ATP10B, ATP10D, ATP11A, ATP11B, ATP11C, ATP12A, ATP13A1, ATP13A2, ATP13A3, ATP13A4, ATP1A1, ATP1A3, ATP1B1, ATP1B2, ATP1B3, ATP23, ATP2A1, ATP2A2, ATP2A3, ATP2B1, ATP2B3, ATP2B4, ATP2C1,
ATP4A, ATP5F1A, ATP5F1B, ATP5F1C, ATP5F1D, ATP5F1E, ATP5F1EP2, ATP5IF1, ATP5MC1, ATP5MC2, ATP5MC3, ATP5ME, ATP5MF, ATP5MF-PTCD1, ATP5MG, ATP5MJ, ATP5MK, ATP5PB, ATP5PD, ATP5PF, ATP5PO, ATP6AP1, ATP6AP1L, ATP6AP2, ATP6V0A1,
ATP6V0A2, ATP6V0B, ATP6V0C, ATP6V0D1, ATP6V0D2, ATP6V0E1, ATP6V0E2, ATP6V1A, ATP6V1B1, ATP6V1B2, ATP6V1C1, ATP6V1C2, ATP6V1D, ATP6V1E1, ATP6V1E2, ATP6V1F, ATP6V1G1, ATP6V1G2, ATP6V1G2-DDX39B, ATP6V1H, ATP7A, ATP7B, ATP8A1, ATP8A2, ATP8B1,
ATP8B2, ATP8B3, ATP8B4, ATP9A, ATP9B, ATPAF1, ATPAF2, ATPSCKMT, ATR, ATRAID, ATRIP, ATRN, ATRNL1, ATRX, ATXN1, ATXN10, ATXN1L, ATXN2, ATXN2L, ATXN3, ATXN7, ATXN7L1, ATXN7L2, ATXN7L3, ATXN7L3B,
AUH, AUNIP, AUP1, AURKA, AURKAIP1, AURKB, AUTS2, AVEN, AVIL, AVL9, AVPI1, AVPR1B, AVPR2, AWAT1, AXDND1, AXIN1, AXIN2, AXL, AZI2, AZIN1, AZIN2, AZU1, B2M, B3GALNT1, B3GALNT2,
B3GALT2, B3GALT4, B3GALT6, B3GAT1, B3GAT2, B3GAT3, B3GLCT, B3GNT2, B3GNT3, B3GNT4, B3GNT5, B3GNT6, B3GNT7, B3GNT8, B4GALNT1, B4GALNT2, B4GALNT3, B4GALNT4, B4GALT1, B4GALT2, B4GALT3, B4GALT4, B4GALT5, B4GALT6, B4GALT7,
B4GAT1, B9D1, B9D2, BAALC, BABAM1, BABAM2, BACE1, BACE2, BACH1, BACH2, BAD, BAG1, BAG2, BAG3, BAG4, BAG5, BAG6, BAHCC1, BAHD1, BAIAP2, BAIAP2L1, BAIAP3, BAK1, BAMBI, BANF1,
BANK1, BANP, BAP1, BAP18, BARD1, BARHL1, BARHL2, BARX1, BARX2, BASP1, BATF2, BATF3, BAX, BAZ1A, BAZ1B, BAZ2A, BAZ2B, BBC3, BBIP1, BBLN, BBOF1, BBS1, BBS10, BBS12, BBS2,
BBS4, BBS5, BBS7, BBS9, BBX, BCAM, BCAN, BCAP29, BCAP31, BCAR1, BCAR3, BCAS1, BCAS2, BCAS3, BCAS4, BCAT1, BCAT2, BCCIP, BCDIN3D, BCHE, BCKDHA, BCKDHB, BCKDK, BCL10, BCL11A,
BCL11B, BCL2, BCL2A1, BCL2L1, BCL2L11, BCL2L12, BCL2L13, BCL2L15, BCL2L2, BCL3, BCL6, BCL6B, BCL7A, BCL7B, BCL7C, BCL9, BCL9L, BCLAF1, BCO1, BCO2, BCOR, BCORL1, BCR, BCS1L, BDH1,
BDH2, BDKRB1, BDKRB2, BDNF, BDP1, BEAN1, BECN1, BEGAIN, BEND3, BEND4, BEND5, BEND6, BEND7, BEST1, BEST2, BEST3, BEST4, BET1, BET1L, BEX2, BEX3, BEX4, BFAR, BFSP1, BFSP2,
BGLAP, BHLHA15, BHLHA9, BHLHE22, BHLHE23, BHLHE40, BHLHE41, BHMT, BICC1, BICD1, BICD2, BICDL1, BICDL2, BICRA, BICRAL, BID, BIK, BIN1, BIN2, BIN3, BIRC2, BIRC3, BIRC5, BIRC6, BIRC7,
BIVM, BIVM-ERCC5, BKGD, BLACE, BLCAP, BLK, BLM, BLMH, BLNK, BLOC1S1, BLOC1S2, BLOC1S3, BLOC1S4, BLOC1S5, BLOC1S5-TXNDC5, BLOC1S6, BLTP1, BLTP2, BLTP3A, BLTP3B, BLVRA, BLVRB, BLZF1, BMAL1, BMAL2,
BMERB1, BMF, BMI1, BMP1, BMP2, BMP2K, BMP3, BMP4, BMP5, BMP6, BMP7, BMP8A, BMP8B, BMPER, BMPR1A, BMPR1B, BMPR2, BMS1, BMX, BNC1, BNC2, BNIP1, BNIP2, BNIP3, BNIP3L,
BNIP5, BOC, BOD1, BOD1L1, BOK, BOLA1, BOLA2, BOLA3, BOP1, BORA, BORCS5, BORCS7, BORCS7-ASMT, BORCS8, BPGM, BPHL, BPI, BPIFB2, BPIFB4, BPNT1, BPNT2, BPTF, BRAF, BRAP, BRAT1,
BRCA1, BRCA2, BRCC3, BRD1, BRD10, BRD2, BRD3, BRD3OS, BRD4, BRD7, BRD8, BRD9, BRDT, BRF1, BRF2, BRI3, BRI3BP, BRICD5, BRINP2, BRINP3, BRIP1, BRIX1, BRK1, BRME1, BRMS1,
BRMS1L, BROX, BRPF1, BRPF3, BRSK1, BRSK2, BRWD1, BRWD3, BSCL2, BSDC1, BSG, BSN, BST1, BST2, BSX, BTAF1, BTBD1, BTBD10, BTBD16, BTBD17, BTBD18, BTBD19, BTBD2, BTBD3, BTBD6,
BTBD7, BTBD8, BTBD9, BTC, BTD, BTF3, BTF3L4, BTG1, BTG2, BTG3, BTG4, BTK, BTLA, BTN2A1, BTN2A2, BTN3A1, BTN3A2, BTN3A3, BTNL8, BTNL9, BTRC, BUB1, BUB1B, BUB3, BUD13,
BUD23, BUD31, BYSL, BZW1, BZW2, C10orf143, C10orf55, C10orf67, C10orf90, C11orf16, C11orf24, C11orf42, C11orf52, C11orf65, C11orf68, C11orf71, C11orf86, C11orf87, C11orf91, C11orf96, C11orf98, C12orf42, C12orf43, C12orf56, C12orf57,
C12orf60, C12orf76, C13orf46, C14orf119, C14orf132, C14orf180, C14orf39, C14orf93, C15orf40, C15orf61, C15orf62, C16orf46, C16orf54, C16orf86, C16orf89, C16orf95, C16orf96, C17orf100, C17orf113, C17orf58, C17orf67, C17orf75, C18orf21, C18orf32, C18orf54,
C19orf12, C19orf25, C19orf33, C19orf38, C19orf44, C19orf47, C19orf48P, C19orf53, C19orf73, C19orf81, C1D, C1GALT1, C1GALT1C1, C1GALT1C1L, C1orf105, C1orf122, C1orf141, C1orf159, C1orf162, C1orf167, C1orf174, C1orf198, C1orf21, C1orf216, C1orf226,
C1orf232, C1orf35, C1orf50, C1orf52, C1orf53, C1orf54, C1orf56, C1orf74, C1QA, C1QB, C1QBP, C1QL1, C1QL2, C1QL3, C1QL4, C1QTNF1, C1QTNF12, C1QTNF2, C1QTNF6, C1QTNF8, C1QTNF9, C1R, C1RL, C1S, C2,
C20orf141, C20orf144, C20orf203, C20orf204, C20orf96, C21orf58, C21orf91, C22orf15, C22orf23, C22orf39, C22orf42, C22orf46P, C2CD2, C2CD2L, C2CD3, C2CD4A, C2CD4B, C2CD4C, C2CD4D, C2CD5, C2orf15, C2orf42, C2orf68, C2orf69, C2orf72,
C2orf76, C2orf78, C2orf81, C2orf92, C3, C3AR1, C3orf18, C3orf36, C3orf38, C3orf49, C3orf52, C3orf62, C3orf80, C3orf86P, C4BPA, C4BPB, C4orf33, C4orf36, C4orf46, C4orf51, C4orf54, C5, C5AR1, C5AR2, C5orf15,
C5orf22, C5orf24, C5orf34, C5orf46, C5orf47, C5orf52, C5orf63, C6, C6orf118, C6orf120, C6orf132, C6orf136, C6orf141, C6orf15, C6orf47, C6orf52, C6orf62, C6orf89, C7, C7orf25, C7orf57, C8A, C8B, C8G, C8orf33,
C8orf34, C8orf44, C8orf58, C8orf74, C8orf76, C8orf82, C8orf88, C8orf89, C9, C9orf40, C9orf43, C9orf50, C9orf72, C9orf78, C9orf85, CA1, CA11, CA12, CA13, CA14, CA2, CA4, CA5A, CA5B, CA6,
CA7, CA8, CA9, CAAP1, CAB39, CAB39L, CABCOCO1, CABIN1, CABLES1, CABLES2, CABP1, CABP7, CABYR, CACFD1, CACHD1, CACNA1A, CACNA1B, CACNA1C, CACNA1D, CACNA1E, CACNA1G, CACNA1H, CACNA1I, CACNA1S, CACNA2D1,
CACNA2D2, CACNA2D3, CACNA2D4, CACNB1, CACNB2, CACNB3, CACNB4, CACNG2, CACNG4, CACNG5, CACNG6, CACNG7, CACNG8, CACTIN, CACUL1, CACYBP, CAD, CADM1, CADM2, CADM4, CADPS, CADPS2, CAGE1, CALB1, CALB2,
CALCA, CALCB, CALCOCO1, CALCOCO2, CALCR, CALCRL, CALD1, CALHM2, CALHM3, CALHM4, CALHM5, CALHM6, CALM1, CALM2, CALM3, CALML4, CALR, CALR3, CALU, CALY, CAMK1, CAMK1D, CAMK2B, CAMK2D, CAMK2G,
CAMK2N1, CAMK2N2, CAMK4, CAMKK1, CAMKK2, CAMKMT, CAMKV, CAMLG, CAMP, CAMSAP1, CAMSAP2, CAMSAP3, CAMTA1, CAMTA2, CAND1, CAND2, CANT1, CANX, CAP1, CAP2, CAPG, CAPN1, CAPN10, CAPN12, CAPN14,
CAPN15, CAPN2, CAPN5, CAPN7, CAPN8, CAPNS1, CAPRIN1, CAPRIN2, CAPS2, CAPZA1, CAPZA2, CAPZB, CARD10, CARD14, CARD16, CARD19, CARD6, CARD8, CARD9, CARF, CARHSP1, CARINH, CARM1, CARMIL1, CARMIL2,
CARMIL3, CARNMT1, CARS1, CARS2, CARTPT, CASC3, CASD1, CASK, CASKIN1, CASKIN2, CASP1, CASP10, CASP2, CASP3, CASP4, CASP5, CASP6, CASP7, CASP8, CASP9, CASQ1, CASS4, CAST, CASTOR1, CASTOR2,
CASTOR3P, CASZ1, CAT, CATIP, CATSPER1, CATSPER4, CATSPERD, CATSPERE, CATSPERG, CAV1, CAV2, CAVIN1, CAVIN2, CAVIN3, CBARP, CBFA2T2, CBFA2T3, CBFB, CBL, CBLB, CBLL1, CBLN1, CBLN2, CBLN3, CBR1,
CBR3, CBR4, CBX1, CBX2, CBX3, CBX4, CBX5, CBX6, CBX7, CBX8, CBY1, CBY3, CC2D1A, CC2D1B, CC2D2A, CC2D2B, CCAR1, CCAR2, CCBE1, CCDC102A, CCDC102B, CCDC106, CCDC107, CCDC110, CCDC112,
CCDC117, CCDC12, CCDC120, CCDC121, CCDC122, CCDC124, CCDC125, CCDC126, CCDC127, CCDC13, CCDC134, CCDC136, CCDC137, CCDC138, CCDC14, CCDC140, CCDC141, CCDC142, CCDC144A, CCDC144NL, CCDC146, CCDC148, CCDC149, CCDC15, CCDC150,
CCDC157, CCDC158, CCDC159, CCDC160, CCDC163, CCDC167, CCDC169, CCDC17, CCDC170, CCDC171, CCDC172, CCDC174, CCDC175, CCDC177, CCDC178, CCDC18, CCDC181, CCDC184, CCDC186, CCDC190, CCDC191, CCDC192, CCDC194, CCDC196, CCDC197,
CCDC198, CCDC22, CCDC24, CCDC25, CCDC28A, CCDC28A-AS1, CCDC28B, CCDC3, CCDC30, CCDC32, CCDC33, CCDC34, CCDC38, CCDC39, CCDC40, CCDC42, CCDC43, CCDC47, CCDC50, CCDC51, CCDC54, CCDC57, CCDC59, CCDC6, CCDC61,
CCDC62, CCDC63, CCDC66, CCDC68, CCDC69, CCDC7, CCDC71, CCDC71L, CCDC74A, CCDC74B, CCDC77, CCDC78, CCDC8, CCDC80, CCDC81, CCDC82, CCDC83, CCDC85A, CCDC85B, CCDC85C, CCDC86, CCDC87, CCDC88A, CCDC88B, CCDC88C,
CCDC89, CCDC9, CCDC90B, CCDC91, CCDC92, CCDC93, CCDC97, CCDC9B, CCER1, CCER2, CCHCR1, CCK, CCKBR, CCL15, CCL15-CCL14, CCL2, CCL21, CCL22, CCL24, CCL25, CCL26, CCL27, CCL3, CCL3L1, CCL4,
CCL4L1, CCL5, CCL7, CCM2, CCM2L, CCN1, CCN2, CCN3, CCN5, CCNA1, CCNA2, CCNB1, CCNB1IP1, CCNB2, CCNB3, CCNC, CCND1, CCND2, CCND3, CCNDBP1, CCNE1, CCNE2, CCNF, CCNG1, CCNG2,
CCNH, CCNI, CCNJ, CCNJL, CCNK, CCNL1, CCNL2, CCNO, CCNQ, CCNT1, CCNT2, CCNY, CCNYL1, CCP110, CCPG1, CCR1, CCR10, CCR2, CCR3, CCR5, CCR6, CCR7, CCRL2, CCS, CCSAP,
CCSER1, CCSER2, CCT2, CCT3, CCT4, CCT5, CCT6A, CCT6B, CCT7, CCT8, CCZ1, CCZ1B, CD101, CD109, CD151, CD163, CD163L1, CD164, CD177, CD180, CD1D, CD1E, CD209, CD22, CD226,
CD24, CD244, CD248, CD274, CD276, CD28, CD2AP, CD2BP2, CD300A, CD300H, CD300LB, CD300LD, CD300LF, CD300LG, CD302, CD320, CD33, CD34, CD36, CD37, CD3E, CD4, CD40, CD44, CD46,
CD47, CD48, CD52, CD53, CD55, CD58, CD59, CD6, CD63, CD68, CD7, CD70, CD72, CD74, CD79A, CD79B, CD80, CD81, CD82, CD83, CD84, CD86, CD8A, CD9, CD93,
CD99, CD99L2, CDA, CDADC1, CDAN1, CDC123, CDC14A, CDC14B, CDC16, CDC20, CDC20B, CDC23, CDC25A, CDC25B, CDC25C, CDC26, CDC27, CDC34, CDC37, CDC37L1, CDC40, CDC42, CDC42BPA, CDC42BPB, CDC42BPG,
CDC42EP1, CDC42EP2, CDC42EP3, CDC42EP4, CDC42EP5, CDC42SE1, CDC42SE2, CDC45, CDC50A, CDC5L, CDC6, CDC7, CDC73, CDCA2, CDCA3, CDCA4, CDCA5, CDCA7, CDCA7L, CDCA8, CDCP1, CDCP2, CDH1, CDH10, CDH11,
CDH12, CDH15, CDH17, CDH18, CDH2, CDH20, CDH22, CDH23, CDH24, CDH26, CDH3, CDH5, CDHR2, CDHR3, CDHR4, CDIN1, CDIP1, CDIPT, CDK1, CDK10, CDK11A, CDK11B, CDK12, CDK13, CDK14,
CDK15, CDK16, CDK17, CDK18, CDK19, CDK2, CDK20, CDK2AP1, CDK2AP2, CDK3, CDK4, CDK5, CDK5R1, CDK5R2, CDK5RAP1, CDK5RAP2, CDK5RAP3, CDK6, CDK7, CDK8, CDK9, CDKAL1, CDKL1, CDKL2, CDKL3,
CDKL4, CDKL5, CDKN1A, CDKN1B, CDKN1C, CDKN2A, CDKN2AIP, CDKN2B, CDKN2C, CDKN2D, CDKN3, CDNF, CDO1, CDON, CDPF1, CDR2, CDR2L, CDS1, CDS2, CDT1, CDV3, CDX2, CDYL, CDYL2, CEACAM1,
CEACAM19, CEACAM21, CEACAM3, CEACAM4, CEACAM6, CEACAM7, CEBPA, CEBPB, CEBPD, CEBPE, CEBPG, CEBPZ, CEBPZOS, CECR2, CELA2A, CELA2B, CELA3A, CELF1, CELF2, CELF3, CELF4, CELF5, CELF6, CELSR1, CELSR2,
CELSR3, CEMIP, CEMIP2, CEMP1, CENATAC, CEND1, CENPA, CENPB, CENPBD1P, CENPC, CENPE, CENPF, CENPH, CENPI, CENPK, CENPL, CENPM, CENPN, CENPO, CENPP, CENPQ, CENPS, CENPS-CORT, CENPT, CENPU,
CENPV, CENPW, CENPX, CEP104, CEP112, CEP120, CEP126, CEP128, CEP131, CEP135, CEP15, CEP152, CEP162, CEP164, CEP170, CEP170B, CEP19, CEP192, CEP20, CEP250, CEP290, CEP295, CEP295NL, CEP350, CEP41,
CEP43, CEP44, CEP55, CEP57, CEP57L1, CEP63, CEP68, CEP70, CEP72, CEP76, CEP78, CEP83, CEP85, CEP85L, CEP89, CEP95, CEP97, CEPT1, CER1, CERCAM, CERK, CERKL, CERS1, CERS2, CERS4,
CERS5, CERS6, CERT1, CES1, CES2, CES3, CES4A, CES5A, CETN2, CETN3, CFAP100, CFAP107, CFAP119, CFAP126, CFAP144, CFAP157, CFAP161, CFAP184, CFAP20, CFAP206, CFAP20DC, CFAP210, CFAP221, CFAP251, CFAP263,
CFAP276, CFAP298, CFAP298-TCP10L, CFAP299, CFAP300, CFAP36, CFAP410, CFAP418, CFAP43, CFAP45, CFAP46, CFAP52, CFAP53, CFAP54, CFAP57, CFAP58, CFAP61, CFAP65, CFAP68, CFAP69, CFAP70, CFAP73, CFAP74, CFAP77, CFAP90,
CFAP91, CFAP92, CFAP96, CFAP97, CFAP97D1, CFAP97D2, CFAP99, CFB, CFD, CFDP1, CFH, CFI, CFL1, CFL2, CFLAR, CFTR, CGAS, CGB1, CGB2, CGB7, CGGBP1, CGN, CGNL1, CGREF1, CGRRF1,
CHAC1, CHAC2, CHAD, CHADL, CHAF1A, CHAF1B, CHAMP1, CHAT, CHCHD1, CHCHD10, CHCHD2, CHCHD3, CHCHD4, CHCHD5, CHCHD6, CHCHD7, CHCT1, CHD1, CHD1L, CHD2, CHD3, CHD4, CHD5, CHD6, CHD7,
CHD8, CHD9, CHDH, CHEK1, CHEK2, CHERP, CHFR, CHGA, CHGB, CHI3L1, CHI3L2, CHIC1, CHIC2, CHID1, CHIT1, CHKA, CHKB, CHKB-CPT1B, CHL1, CHLSN, CHM, CHML, CHMP1A, CHMP1B, CHMP2A,
CHMP2B, CHMP3, CHMP4A, CHMP4B, CHMP5, CHMP6, CHMP7, CHN1, CHN2, CHODL, CHORDC1, CHP1, CHPF, CHPF2, CHPT1, CHRAC1, CHRD, CHRDL2, CHRM1, CHRM3, CHRM4, CHRM5, CHRNA1, CHRNA2, CHRNA3,
CHRNA4, CHRNA5, CHRNA6, CHRNA7, CHRNA9, CHRNB1, CHRNB2, CHRNB4, CHRNE, CHST1, CHST10, CHST11, CHST12, CHST13, CHST14, CHST15, CHST2, CHST3, CHST4, CHST6, CHST7, CHST8, CHST9, CHSY1, CHSY3,
CHTF18, CHTF8, CHTOP, CHUK, CHURC1, CHURC1-FNTB, CIAO1, CIAO2A, CIAO2B, CIAO3, CIAPIN1, CIART, CIB1, CIB2, CIB4, CIBAR1, CIC, CIDEB, CIDEC, CIITA, CILK1, CILP2, CIMAP1B, CIMAP1C, CIMAP2,
CIMAP3, CIMIP2C, CIMIP5, CIMIP6, CINP, CIP2A, CIPC, CIRBP, CIROZ, CIRSR, CISD1, CISD2, CISD3, CISH, CIT, CITED1, CITED2, CITED4, CIZ1, CKAP2, CKAP2L, CKAP4, CKAP5, CKB, CKLF,
CKLF-CMTM1, CKM, CKS1B, CKS2, CLASP1, CLASP2, CLASRP, CLBA1, CLC, CLCC1, CLCF1, CLCN1, CLCN2, CLCN3, CLCN4, CLCN5, CLCN6, CLCN7, CLCNKA, CLCNKB, CLDN1, CLDN11, CLDN12, CLDN14, CLDN16,
CLDN2, CLDN22, CLDN23, CLDN3, CLDN4, CLDN6, CLDN7, CLDND1, CLDND2, CLEC10A, CLEC11A, CLEC12B, CLEC16A, CLEC17A, CLEC2A, CLEC2B, CLEC2D, CLEC4A, CLEC4E, CLEC4G, CLEC6A, CLEC7A, CLEC9A, CLECL1, CLGN,
CLHC1, CLIC1, CLIC2, CLIC3, CLIC4, CLIC5, CLINT1, CLIP1, CLIP2, CLIP3, CLIP4, CLK1, CLK2, CLK3, CLK4, CLMB, CLMN, CLMP, CLN3, CLN5, CLN6, CLN8, CLNK, CLNS1A, CLOCK,
CLP1, CLPB, CLPP, CLPSL2, CLPTM1, CLPTM1L, CLPX, CLRN1, CLSPN, CLSTN1, CLSTN2, CLSTN3, CLTA, CLTB, CLTC, CLTCL1, CLU, CLUH, CLUL1, CLVS1, CLVS2, CLXN, CLYBL, CMAS, CMBL,
CMC1, CMC2, CMC4, CMIP, CMKLR2, CMPK1, CMPK2, CMSS1, CMTM3, CMTM4, CMTM6, CMTM7, CMTM8, CMTR1, CMTR2, CMYA5, CNBD1, CNBD2, CNBP, CNDP2, CNEP1R1, CNFN, CNGA1, CNGA4, CNGB1,
CNIH1, CNIH2, CNIH3, CNIH4, CNKSR1, CNKSR2, CNKSR3, CNN1, CNN2, CNN3, CNNM1, CNNM2, CNNM3, CNNM4, CNOT1, CNOT10, CNOT11, CNOT12, CNOT2, CNOT3, CNOT4, CNOT6, CNOT6L, CNOT7, CNOT8,
CNOT9, CNP, CNPPD1, CNPY1, CNPY2, CNPY3, CNPY4, CNR1, CNR2, CNRIP1, CNST, CNTD1, CNTFR, CNTLN, CNTN1, CNTN2, CNTN3, CNTN4, CNTN5, CNTNAP1, CNTNAP2, CNTNAP3, CNTNAP3B, CNTNAP5, CNTRL,
CNTROB, COA1, COA3, COA4, COA5, COA6, COA7, COA8, COASY, COBL, COBLL1, COCH, COG1, COG2, COG3, COG4, COG5, COG6, COG7, COG8, COIL, COL11A1, COL12A1, COL13A1, COL14A1,
COL16A1, COL18A1, COL19A1, COL1A1, COL1A2, COL20A1, COL21A1, COL23A1, COL25A1, COL27A1, COL2A1, COL3A1, COL4A1, COL4A2, COL4A3, COL4A4, COL4A5, COL4A6, COL5A1, COL5A2, COL5A3, COL6A1, COL6A2, COL6A5, COL7A1,
COL8A1, COL8A2, COL9A2, COL9A3, COLEC11, COLEC12, COLGALT1, COLGALT2, COLQ, COMMD1, COMMD10, COMMD2, COMMD3, COMMD3-BMI1, COMMD4, COMMD5, COMMD6, COMMD7, COMMD8, COMMD9, COMT, COMTD1, COP1, COPA, COPB1,
COPB2, COPE, COPG1, COPG2, COPRS, COPS2, COPS3, COPS4, COPS5, COPS6, COPS7A, COPS7B, COPS8, COPS9, COPZ1, COQ10A, COQ10B, COQ2, COQ3, COQ4, COQ5, COQ6, COQ7, COQ8A, COQ8B,
COQ9, CORO1A, CORO1B, CORO1C, CORO2A, CORO2B, CORO6, CORO7, CORO7-PAM16, COTL1, COX10, COX11, COX14, COX15, COX16, COX17, COX18, COX19, COX20, COX4I1, COX5A, COX5B, COX6A1, COX6B1, COX6B2,
COX6C, COX7A1, COX7A2, COX7A2L, COX7B, COX7C, COX8A, COXFA4, COXFA4L3, CP, CPA2, CPA3, CPA4, CPA6, CPAMD8, CPAP, CPB1, CPD, CPE, CPEB1, CPEB2, CPEB3, CPEB4, CPED1, CPLANE1,
CPLANE2, CPLX1, CPLX2, CPLX3, CPM, CPNE1, CPNE2, CPNE3, CPNE4, CPNE5, CPNE6, CPNE7, CPNE8, CPNE9, CPOX, CPPED1, CPQ, CPS1, CPSF1, CPSF2, CPSF3, CPSF4, CPSF4L, CPSF6, CPSF7,
CPT1A, CPT1B, CPT1C, CPT2, CPTP, CPVL, CPXM1, CR1, CR1L, CRABP1, CRABP2, CRACD, CRACDL, CRACR2A, CRACR2B, CRADD, CRAMP1, CRAT, CRB1, CRB2, CRB3, CRBN, CRCP, CREB1, CREB3,
CREB3L1, CREB3L2, CREB3L3, CREB3L4, CREB5, CREBBP, CREBL2, CREBRF, CREBZF, CREG1, CREG2, CRELD1, CRELD2, CREM, CRHR1, CRHR2, CRIM1, CRIP1, CRIP2, CRIPAK, CRIPT, CRIPTO, CRISP3, CRISPLD1, CRISPLD2,
CRK, CRKL, CRLF1, CRLF2, CRLF3, CRLS1, CRMP1, CRNKL1, CROCC, CROT, CRPPA, CRTAM, CRTAP, CRTC1, CRTC2, CRTC3, CRX, CRY1, CRY2, CRYAB, CRYBA1, CRYBA2, CRYBB2, CRYBG1, CRYBG3,
CRYGC, CRYGD, CRYGN, CRYGS, CRYL1, CRYM, CRYZ, CRYZL1, CS, CSAD, CSDC2, CSDE1, CSE1L, CSF1, CSF1R, CSF2, CSF2RA, CSF2RB, CSF3R, CSGALNACT1, CSGALNACT2, CSH2, CSHL1, CSK, CSKMT,
CSMD1, CSMD2, CSMD3, CSN1S1, CSN3, CSNK1A1, CSNK1D, CSNK1E, CSNK1G1, CSNK1G2, CSNK1G3, CSNK2A1, CSNK2A2, CSNK2B, CSPG4, CSPG5, CSPP1, CSRNP1, CSRNP2, CSRNP3, CSRP1, CSRP2, CST2, CST3, CST4,
CST5, CST7, CST9, CSTA, CSTB, CSTF1, CSTF2, CSTF2T, CSTF3, CSTPP1, CT45A10, CT62, CTBP1, CTBP2, CTBS, CTC1, CTCF, CTDNEP1, CTDP1, CTDSP1, CTDSP2, CTDSPL, CTDSPL2, CTF1, CTH
